Organism: Rattus norvegicus
Source: Gene Ontology annotations
Aspect: biological process
Evidence codes: IDA direct assay; ISO sequence orthology

Genes annotated directly (1):
- Shh (sonic hedgehog signaling molecule): acts upstream of or within, IDA PMID:9230312

Genes annotated directly: acts upstream of or within, ISO (4):
- Dbx1 (developing brain homeobox 1)
- Dmrt3 (doublesex and mab-3 related transcription factor 3)
- Lhx3 (LIM homeobox 3)
- Sox1 (SRY-box transcription factor 1)

GO term: ventral spinal cord interneuron specification
The process in which a cell becomes capable of differentiating autonomously into a ventral spinal cord interneuron in an environment that is neutral with respect to the developmental pathway.
Identifier: GO:0021521
Parent terms: is a neuron fate specification; is a cell fate specification involved in pattern specification; part of ventral spinal cord interneuron fate commitment
